Set: PMC4518307 F5
Species: Homo sapiens
Database: Enrichr library PFOCR Pathways 2023
Study: PMC4518307
Set type: genes read from a pathway figure of a published paper
Resource: https://pfocr.wikipathways.org/

Genes (17):
ALDOC, ENO2, GOT2, GPI, HK3, IDH2, L2HGDH, MAX, MDH1, MMUT, PFKFB3, PGM2, PIGQ, SLC25A10, SLC3A2, SLC6A12, SLC6A13
